Blood group antigen abnormality
Homo sapiens, DisGeNET, all sources

UMLS: C4023620
Class: Anatomical Abnormality

Score 0.1 to 0.3 (8):
- CD55 (CD55 molecule (Cromer blood group))
- SLC29A1 (solute carrier family 29 member 1 (Augustine blood group))
- GCNT2 (glucosaminyl (N-acetyl) transferase 2 (I blood group))
- RHD (Rh blood group D antigen)
- ABCB6 (ATP binding cassette subfamily B member 6 (LAN blood group))
- KLF1 (KLF transcription factor 1)
- A4GALT (alpha 1,4-galactosyltransferase (P1PK blood group))
- RSRP1 (arginine and serine rich protein 1)
